# norepinephrine:sodium symporter activity

Organism: Gallus gallus
Source: Gene Ontology annotations
Aspect: molecular function
Evidence codes: IBA biological aspect of ancestor; IEA electronic annotation

Enables the transfer of a solute or solutes from one side of a membrane to the other according to the reaction: norepinephrine(out) + Na+(out) + Cl-(out) = norepinephrine(in) + Na+(in) + Cl-(in).

Genes annotated directly (1):
- SLC6A2 (solute carrier family 6 member 2): enables, IBA; IEA

Identifier: GO:0005334
Synonyms: levarterenol transporter activity; noradrenaline transporter activity; norepinephrine transmembrane transporter activity; norepinephrine:sodium:chloride symporter activity; sodium/norepinephrine symporter activity
Parent terms: is a monoamine transmembrane transporter activity; is a sodium:chloride symporter activity
